GO term: mannan endo-1,6-alpha-mannosidase activity
Species: Homo sapiens
Database: Gene Ontology annotations
Description: Catalysis of the random hydrolysis of (1->6)-alpha-D-mannosidic linkages in unbranched (1->6)-mannans.
Identifier: GO:0008496
Synonyms: endo-alpha-D-mannosidase activity
Parent terms: is a alpha-mannosidase activity
Aspect: molecular function
Evidence codes: IDA direct assay

Genes annotated directly (1):
- MAN2B2 (mannosidase alpha class 2B member 2): enables, IDA (part of oligosaccharide catabolic process; occurs in lysosomal lumen) PMID:16115860
